Gene list: Congenital absence of liver
Species: Homo sapiens
Database: Enrichr library DisGeNET
Set type: genes associated with a disease
Resource: https://www.disgenet.org

Genes (12):
- APOA1 (apolipoprotein A1)
- EPHA4 (EPH receptor A4)
- EPHB2 (EPH receptor B2)
- GPT (glutamic--pyruvic transaminase)
- GSC (goosecoid homeobox)
- IL6 (interleukin 6)
- JAG1 (jagged canonical Notch ligand 1)
- LINC01194 (long independently transcribed non-coding RNA 1194)
- MAT1A (methionine adenosyltransferase 1A)
- MIR493 (microRNA 493)
- STAT3 (signal transducer and activator of transcription 3)
- TP53 (tumor protein p53)
